2 iron, 2 sulfur cluster binding
Saccharomyces cerevisiae S288C, Gene Ontology annotations

Binding to a 2 iron, 2 sulfur (2Fe-2S) cluster; this cluster consists of two iron atoms, with two inorganic sulfur atoms found between the irons and acting as bridging ligands.

Identifier: GO:0051537
Synonyms: 2 Fe 2 S cluster binding; 2 iron, 2 sulphur cluster binding; 2Fe-2S cluster binding; diiron disulfide cluster binding; diiron disulphide cluster binding; iron-sulfur cluster 2Fe-2S binding
Parent terms: is a iron-sulfur cluster binding
Aspect: molecular function
Evidence codes: IBA biological aspect of ancestor; IDA direct assay; IEA electronic annotation

Genes annotated directly (6):
- APD1 (Apd1p): enables, IDA (part of cell redox homeostasis) PMID:25600293
- GRX5 (monothiol glutaredoxin GRX5): enables, IDA PMID:23615440; IEA
- MIA40 (Mia40p): enables, IDA PMID:23834247
- DRE2 (electron carrier DRE2): enables, IDA PMID:18625724; IDA PMID:27166425; IEA
- GRX6 (glutathione-disulfide reductase GRX6): enables, IDA PMID:18171082
- AIM32 (Aim32p): enables, IDA PMID:34461091

Genes annotated directly: enables, IEA (5):
RIP1 BOL2 YAH1 PDH1 SDH2

Genes annotated directly: enables, IBA (8):
- ISA2 (Isa2p)
- BIO2 (biotin synthase)
- YFH1 (ferroxidase)
- ISU2 (putative iron-binding protein ISU2)
- GRX4 (monothiol glutaredoxin GRX4)
- ISA1 (Fe-binding Fe/S cluster assembly protein ISA1)
- GRX3 (monothiol glutaredoxin GRX3)
- ISU1 (iron-binding protein ISU1)
